Jacobsen Syndrome
Mus musculus, Alliance of Genome Resources disease annotations

A chromosomal deletion syndrome that is characterized by growth retardation, psychomotor retardation, distinctive facial features, skeletal abnormalities, and isoimmune thrombocytopenia that has material basis in deletion of terminal chromosome 11q.

Identifier: DOID:0111723
Synonyms: 11q23 deletion disorder; 11q deletion disorder; 11q deletion syndrome; 11q terminal deletion disorder; chromosome 11q deletion syndrome; Jacobsen distal 11q deletion syndrome
Parent terms: is a chromosomal deletion syndrome; is a thrombocytopenia
Evidence codes: IEA electronic annotation; TAS traceable author statement

Associated genes (2):
- Fez1 (fasciculation and elongation protein zeta 1): implicated via orthology, IEA based on Unc-76 (Dme)
- Fez2 (fasciculation and elongation protein zeta 2): implicated via orthology, IEA based on Unc-76 (Dme)

Shown not to apply (1):
- Jam3 (junction adhesion molecule 3): not implicated, TAS (Jam3<tm1Lex>) PMID:19533782
